# Oligodendrocyte, Brain, Neuroblastoma

Organism: Homo sapiens
Source: CellMarker 2.0
Tissue: Brain
Condition: Neuroblastoma

Marker genes (1):
- OLIG2 (oligodendrocyte transcription factor 2): experiment (PMID 34763709)

Cell Ontology: CL:0000128
Papers: ATRX regulates glial identity and the tumor microenvironment in IDH-mutant glioma. Genome biology 2021 (PMID 34763709)
